# pyrimidine-containing compound transmembrane transport (GO:0072531)

Organism: Mus musculus
Source: miEAA, GO Annotations indirect mature

microRNAs (21):
mmu-miR-1195, mmu-miR-1199-5p, mmu-miR-1946a, mmu-miR-297b-3p, mmu-miR-298-5p, mmu-miR-3089-5p, mmu-miR-363-5p, mmu-miR-466a-3p, mmu-miR-466d-3p, mmu-miR-466e-3p, mmu-miR-466f-3p, mmu-miR-466n-3p, mmu-miR-467f, mmu-miR-467g, mmu-miR-5098, mmu-miR-511-3p, mmu-miR-5135, mmu-miR-546, mmu-miR-669m-3p, mmu-miR-709, mmu-miR-876-5p
